Symplast
Homo sapiens, Enrichr library Jensen COMPARTMENTS

Set type: proteins located in a subcellular compartment
Resource: http://compartments.jensenlab.org/

Genes (98):
H3-3B SAMHD1 AKTIP TP63 APEX1 KDELR1 DBI FNDC3A POFUT1 PCSK5 FKBPL SELENOS NTF4 G6PC1 PIM1 SLC40A1 PIGK CEP131 CALR EFS SLC10A3 ATP12A HSPA4 IGSF9 CSDC2
ME3 WFDC13 NLRX1 CTTNBP2 TAX1BP3 MGAT1 CLEC2A FABP9 PTGDR AGPS CHP1 PPP3R2 CA8 IRX2-DT MLANA ATP4A EPX GOLPH3 MGAM XK CLNS1A C1GALT1 SEC24A BACE1 PGK2
MME DNAJC13 SLC13A4 HBS1L ASZ1 VAX1 PHGDH PIGP TPO GIPC1 SKAP2 IRF6 CCT8 NLRP6 A4GALT MYBPH GUSB PPBP BAG6 FH H3-3A STRA8 ZNF398 HPSE PPP1R14A
CPM RIMS1 RPL34 CD34 OSBP2 EDF1 TXK RRBP1 SYCP1 LIM2 KCNIP4 PGR GYPB PRSS27 LINC01191 LPO OSBP NMUR2 TFE3 L3MBTL1 CXCL11 VTRNA1 XPR1
